GO term: exocytic vesicle
Species: Dictyostelium discoideum
Database: Gene Ontology annotations
Description: A transport vesicle that mediates transport from an intracellular compartment to the plasma membrane, and fuses with the plasma membrane to release various cargo molecules, such as proteins or hormones, by exocytosis.
Identifier: GO:0070382
Synonyms: exocytic constitutive secretory pathway transport vesicle; exocytotic vesicle
Parent terms: is a transport vesicle; is a secretory vesicle
Aspect: cellular component
Evidence codes: IDA direct assay

Genes annotated directly (1):
- limC (LIM-type zinc finger-containing protein): located in, IDA PMID:12374734
